Gene set: abnormal ventral spinal root morphology
Species: Mus musculus (genes given as human orthologs)
Database: Harmonizome dataset MPO Gene-Phenotype Associations
Description: any structural anomaly of the anterior bundle of nerves emerging from the spinal cord to join with the posterior/dorsal nerve bundle at each spinal cord segment to form one of the 31 paired peripheral nerves (Mammalian Phenotype Ontology, MP_0003993)
Link: http://www.informatics.jax.org/searches/Phat.cgi?id=MP:0003993
Set type: phenotype
Association: gene-phenotype associations from phenotyping studies of knockout mice
Measurement: association by various assays depending on phenotype

Genes (18):
AGTPBP1 ALS2 CACNA2D2 CD86 CUX2 DOCK3 ERBB2 ERBB3 ETV1 GAN LAMA4 NEFH NEFL NEFM NRG1 PSAP SCN8A SOX10
